# abnormal myocardial trabeculae morphology

Organism: Mus musculus
Source: Mouse Genome Informatics, Mammalian Phenotype annotations of single-gene genotypes

any structural anomaly of the supporting bundles of muscular fibers lining the walls of the heart

Genes whose perturbation gives this phenotype (55):
- Adgrg6 (adhesion G protein-coupled receptor G6): Adgrg6<tm1Taki>/Adgrg6<tm1Taki> PMID:24082093; Adgrg6<em2Jlp>/Adgrg6<em2Jlp> PMID:34767447
- Adm (adrenomedullin): Adm<tm1Unc>/Adm<tm1Unc> PMID:11149956
- b2b904.1Clo: b2b904.1Clo/b2b904.1Clo
- b2b904Clo: b2b904Clo/b2b904Clo
- b2b972Clo: b2b972Clo/b2b972Clo
- b2b977Clo: b2b977Clo/b2b977Clo
- Baz1b (bromodomain adjacent to zinc finger domain, 1B): Baz1b<tm1Ska>/Baz1b<tm1Ska> PMID:19470456; Baz1b<tm1Ska>/Baz1b<+> PMID:19470456
- Casp8 (caspase 8): Casp8<tm1Yuan>/Casp8<tm1Yuan> PMID:9729047
- Cflar (CASP8 and FADD-like apoptosis regulator): Cflar<tm1Mak>/Cflar<tm1Mak> PMID:10894163
- Chd4 (chromodomain helicase DNA binding protein 4): Chd4<em1Flc>/Chd4<em1Flc> PMID:37254794
- Cyp2c23 (cytochrome P450, family 2, subfamily c, polypeptide 23): b2b386Clo/b2b386Clo
- Dnah11 (dynein, axonemal, heavy chain 11): Dnah11<b2b1279Clo>/Dnah11<b2b1279Clo>
- Erbb2 (erb-b2 receptor tyrosine kinase 2): Erbb2<tm8.1(Erbb2)Mul>/Erbb2<tm8.1(Erbb2)Mul> PMID:15051890
- Erbb3 (erb-b2 receptor tyrosine kinase 3): Erbb3<tm1Gne>/Erbb3<tm1Gne> PMID:9362461
- Fes (Fes proto-oncogene, tyrosine kinase): Fes<tm2Mcs>/Fes<+> PMID:11977979
- Fhod3 (formin homology 2 domain containing 3): Fhod3<tm1Hsum>/Fhod3<tm1Hsum> PMID:23213483
- Foxo1 (forkhead box O1): Foxo1<tm1.1Dac>/Foxo1<tm1.1Dac> PMID:22055502
- Grk2 (G protein-coupled receptor kinase 2): Grk2<tm1Mca>/Grk2<tm1Mca> PMID:8917529
- Hand1 (heart and neural crest derivatives expressed 1): Hand1<tm2(Hand1)Abfi>/Hand1<tm2(Hand1)Abfi> PMID:20737509
- Hdac2 (histone deacetylase 2): Hdac2<Gt(W035F03)Joe>/Hdac2<Gt(W035F03)Joe> PMID:17322895
- Hhex (hematopoietically expressed homeobox): Hhex<tm1Cwb>/Hhex<tm1Cwb> PMID:15459110
- Hic2 (hypermethylated in cancer 2): Hic2<Gt(RRN127)Byg>/Hic2<+> PMID:24748541
- Hif1a (hypoxia inducible factor 1, alpha subunit): Hif1a<tm1Pec>/Hif1a<tm1Pec> PMID:14659802
- Jarid2 (jumonji and AT-rich interaction domain containing 2): Jarid2<jumonji>/Jarid2<jumonji> PMID:10446263
- Map2k5 (mitogen-activated protein kinase kinase 5): Map2k5<tm1Ctr>/Map2k5<tm1Ctr> PMID:15601854
- Map3k7 (mitogen-activated protein kinase kinase kinase 7): Map3k7<Gt(XB444)Byg>/Map3k7<Gt(XB444)Byg> PMID:16556914
- Med1 (mediator complex subunit 1): Med1<tm1Rgr>/Med1<tm1Rgr> PMID:10882104
- Mest (mesoderm specific transcript): Mest<tm1Masu>/Mest<+> PMID:12242721
- Naca (nascent polypeptide-associated complex alpha polypeptide): Naca<tm1Dsr>/Naca<tm1Dsr> PMID:21071677
- Nfat5 (nuclear factor of activated T cells 5): Nfat5<tm1Skc>/Nfat5<tm1Skc> PMID:21765887
- Notch2 (notch 2): Notch2<tm1Grid>/Notch2<tm1Grid> PMID:11171333
- Pdpn (podoplanin): Pdpn<tm1Acgg>/Pdpn<tm1Acgg> PMID:18265012
- Pkd1 (polycystin 1, transient receptor potential channel interacting): Pkd1<tm1Rsa>/Pkd1<tm1Rsa> PMID:11593033
- Pparg (peroxisome proliferator activated receptor gamma): Pparg<tm1Rev>/Pparg<tm1Rev> PMID:10549290
- Ptprb (protein tyrosine phosphatase receptor type B): Ptprb<tm1Dgen>/Ptprb<tm1Dgen> PMID:16514057
- Ptprj (protein tyrosine phosphatase receptor type J): Ptprj<tm1Taka>/Ptprj<tm1Taka> PMID:12588999
- Rap1gds1 (RAP1, GTP-GDP dissociation stimulator 1): Rap1gds1<tm1Ytk>/Rap1gds1<tm1Ytk> PMID:10793158
- Rb1cc1 (RB1-inducible coiled-coil 1): Rb1cc1<tm1.2Guan>/Rb1cc1<tm1.2Guan> PMID:17015619
- Rxra (retinoid X receptor alpha): Rxra<tm1Rev>/Rxra<tm1Rev> PMID:8823298; Rxra<tm1Rev>/Rxra<+> PMID:8823298
- Ryr2 (ryanodine receptor 2, cardiac): Ryr2<tm1.1Hta>/Ryr2<tm1.1Hta> PMID:9628868
- Setd5 (SET domain containing 5): Setd5<tm1.1Mgn>/Setd5<tm1.1Mgn> PMID:27864380
- Sh3pxd2b (SH3 and PX domains 2B): Sh3pxd2b<Gt(GST_1527_E5)Lex>/Sh3pxd2b<Gt(GST_1527_E5)Lex> PMID:20137777
- Shc1 (src homology 2 domain-containing transforming protein C1): Shc1<tm4Paw>/Shc1<tm4Paw> PMID:17626887
- Slc39a8 (solute carrier family 39 (metal ion transporter), member 8): Slc39a8<tm1.2Mrl>/Slc39a8<tm1.2Mrl> PMID:29337306
- Smarcd3 (SWI/SNF related BAF chromatin remodeling complex subunit D3): Smarcd3<tm1.2Bbr>/Smarcd3<tm1.2Bbr> PMID:29183906
- Sos1 (SOS Ras/Rac guanine nucleotide exchange factor 1): Sos1<tm1Dlb>/Sos1<tm1Dlb> PMID:9030684
- Tab1 (TGF-beta activated kinase 1/MAP3K7 binding protein 1): Tab1<tm1Geny>/Tab1<tm1Geny> PMID:12464436
- Tead1 (TEA domain family member 1): Tead1<tm1Hssk>/Tead1<tm1Hssk> PMID:18332127
- Tmod1 (tropomodulin 1): Tmod1<tm1Sung>/Tmod1<tm1Sung> PMID:12543641
- Tpbpa (trophoblast specific protein alpha): b2b1247Clo/b2b1247Clo
- Ttn (titin): Ttn<tm1.1Her>/Ttn<tm1.1Her> PMID:16702235
- Ube4b (ubiquitination factor E4B): Ube4b<tm1Kei>/Ube4b<tm1Kei> PMID:16314518
- Vegfa (vascular endothelial growth factor A): Vegfa<tm1.1Nagy>/Vegfa<tm1.1Nagy> PMID:10952892
- Wnk1 (WNK lysine deficient protein kinase 1): Wnk1<Gt(OST38262)Lex>/Wnk1<Gt(OST38262)Lex> PMID:19644017
- Ywhae (tyrosine 3-monooxygenase/tryptophan 5-monooxygenase activation protein, epsilon polypeptide): Ywhae<tm1Awb>/Ywhae<tm1Awb> PMID:23071090

Further genes annotated to more specific terms (95):
3425401B19Rik, Abl1, Acvrl1, Adam17, Akap13, Aldh1a2, Angpt1, Ankrd17, Arid1a, b2b2362Clo, b2b386.1Clo, Bmp10, Btaf1, Calr, Cav3, Csde1, Csnk2a1, Ctcf, Dll4, Dmd, Efnb2, Egln1, Ep300, Ephb4, Erbb4,
Fadd, Fgf16, Fgfr2, Fkbp1a, Foxh1, Gata4, Gata5, Gja1, Gjc1, Gys1, Hand2, Has2, Hspb7, Htr2b, Itgav, Jmjd6, Jup, Kdm6a, Lats2, Lemd2, Map3k3, Mapk14, Mapk7, Mecom, Med24,
Mef2c, Megf8, Men1, Mospd3, Mycn, Myh10, Myl7, Ncoa6, Nkx2-5, Nodal, Notch1, Nprl3, Nr2f2, Nrg1, Ntf3, Ovol2, Pdcd10, Pdlim3, Pkp2, Por, Rbm24, Rbp4, Rbpj, Rbpms, Scn5a,
Slc8a1, Slit3, Smad7, Smyd1, Sptbn1, Srsf5, Tek, Tgfb2, Tgfbr3, Thap11, Tmem100, Trim37, Txnrd2, Ubp1, Wasf2, Wdfy3, Xbp1, Xirp1, Xirp2, Zfp36l1

Identifier: MP:0002189
Parent terms: is a abnormal myocardium layer morphology
Child terms with annotated genes: absent myocardial trabeculae (22); abnormal trabecula carnea morphology (77); myocardial trabeculae hypoplasia (58); abnormal atrium myocardial trabeculae morphology (3); myocardial hypertrabeculation (7)
